# NUP58

Organism: Homo sapiens
Source: miEAA, miRTarBase mature

microRNAs (27):
hsa-miR-4756-3p, hsa-miR-93-5p, hsa-miR-548aw, hsa-miR-590-3p, hsa-miR-548x-5p, hsa-miR-548g-5p, hsa-miR-423-3p, hsa-miR-3934-3p, hsa-miR-193b-3p, hsa-miR-512-3p, hsa-miR-4473, hsa-miR-577, hsa-miR-181a-5p, hsa-miR-3919, hsa-miR-520f-3p, hsa-let-7a-5p, hsa-miR-548f-5p, hsa-miR-373-3p, hsa-miR-375-3p, hsa-miR-548aj-5p, hsa-miR-302c-3p, hsa-miR-4671-3p, hsa-let-7c-5p, hsa-miR-5692a, hsa-miR-122b-5p,
hsa-miR-4775, hsa-miR-1468-3p
